Set: dna-directed rna polymerase ii, holoenzyme
Species: Homo sapiens
Database: Harmonizome dataset COMPARTMENTS Text-mining Protein Localization Evidence Scores
Description: Large protein complex composed of the RNA polymerase core complex and a variety of other proteins including transcription factor complexes TFIIA, D, E, F, and H which are required for promoter recognition, and the Mediator subcomplex. Catalyzes the synthesis of eukaryotic pre-mRNA. (Gene Ontology, GO_0016591)
Set type: cellular component
Association: protein-cellular component associations from automated text-mining of biomedical literature
Measurement: association by text-mining

Genes (175):
RTF1, CTR9, CDC73, LEO1, SUPT5H, H2BC9, H2BC18, H2BC26, H2BC5, H2BC7, H2BC4, H2BC1, INTS6, CDK8, SETD1A, H3-7, H3-3B, H3-3A, RPAP2, INTS7, CREBBP, INTS12, INTS1, CCNC, HIPK4,
INTS4, MED12, SUPT6H, SETD2, CITED4, SUPT7L, MIR192, BAZ1A, CHD1, INTS11, INTS3, INTS5, TRPV1, INIP, SLC39A3, IL19, TRIP4, SESTD1, CDK19, NCOA1, MED13, INTS9, PIEZO1, RRP12, TRPA1,
MED17, SLC6A16, SLC6A9, RANBP10, WNK3, SLC6A13, MED16, SLC39A1, SUPT4H1, STK16, SLC6A12, LHX9, PLEKHF1, FOXE3, SSU72, SLC6A14, SLC6A18, OSBP2, TRPV2, SLC6A20, SLC6A17, TRRAP, SLC6A15, RGS9BP, OSBPL8,
GSTK1, HERC5, SLC6A11, GPBAR1, GJB5, SLC6A5, JAG2, CCAR2, CPSF3, OSBPL3, SLC6A8, POLR2A, GIT1, IKZF3, CPSF1, MED15, CARM1, PCP2, MESP1, ELF5, HIPK1, DICER1, SKIC8, NPW, CDK9,
NABP2, SPIB, VIP, CPSF2, HCN3, PHF6, G6PC2, RANBP9, ARHGEF28, AFF1, MIR21, ADORA2B, RDH11, STAM2, RNF20, G6PC3, PYCR1, TRAPPC10, HIPK3, TUBG1, KAT2B, RGS7BP, AFF4, TPSG1, SFTPA2,
SMAD5, TADA3, ZFP36, CLCNKB, SLC6A3, LHX2, TRPV4, RBBP9, CBFA2T3, KCNQ4, TP53, ANKK1, MAF1, SLC6A19, FOXO1, SHD, CYTH2, GAS1, CRH, NPY, AKT1, PEG3, NANOG, CDX1, NFAT5,
SLC6A6, EOMES, TRPM3, GNB5, CRK, WNK4, BIK, TRPM8, STAM, CDK11A, TBP, XPO5, CCNH, DRD2, LSM4, ERG, MLLT1, PIF1, PPP1R1B, SMAD9, LMX1B, FOS, CCR2, IDH1, CDK4
